# meiotic chromosome segregation (GO:0045132)

Organism: Mus musculus
Source: miEAA, GO Annotations indirect mature

microRNAs (3):
mmu-miR-124-3p mmu-miR-672-5p mmu-miR-9-5p
